MPO Gene-Phenotype Associations
Organism: Mus musculus (genes given as human orthologs)
Source: Harmonizome
observed phenotypes of transgenic mice collected from mouse phenotyping studies

adactyly: SHH, SP8, TP63, WNT5A
  The absence of all phalanges of all the digits of a limb and the associated soft tissues. (Human Phenotype Ontology, HP_0009776)
sirenomelia: CYP26A1, DACT1, LRP6, MAP4K4, WNT3A
  A developmental defect in which the legs are fused together. (Human Phenotype Ontology, HP_0010497)
micromelia: COL11A1, COL2A1, CYP51A1, GDF5, NPR2
  The presence of abnormally small extremities. (Human Phenotype Ontology, HP_0002983)
lenticonus: GNPAT
  A conical projection of the anterior or posterior surface of the lens, occurring as a developmental anomaly. (Human Phenotype Ontology, HP_0001142)
stomatocytosis: ABCG5, ANK1, SLC4A1
  The presence of erythrocytes with a mouth-shaped (stoma) area of central pallor on peripheral blood smear. (Human Phenotype Ontology, HP_0004446)
opisthotonus: ITPR1, KCNQ1, LAMA2, MYO5A
  Severe hyperextension and spasticity in which an individual's head, neck and spinal column arch posteriorly. (Human Phenotype Ontology, HP_0002179)
anotia: CHUK, EYA1, TBX1
  Complete absence of any auricular structures. (Human Phenotype Ontology, HP_0009892)
petechiae: AIP, FBLN1, FERMT3, GAB1, GPR4, ITGB3
  Petechiae are pinpoint-sized reddish/purple spots, resembling a rash, that appear just under the skin or a mucous membrane when capillaries have ruptured and some superficial bleeding into the skin has happened. This term refers to an abnormally increased susceptibility to developing petechiae. (Human Phenotype Ontology, HP_0000967)
anasarca: BPNT1
  An extreme form of generalized edema with widespread and massive edema due to effusion of fluid into the extracellular space. (Human Phenotype Ontology, HP_0012050)
buphthalmos: BMP4, COL4A1, COL4A2, LMX1B
  OMIM mapping confirmed by DO. [LS]. (Human Disease Ontology, DOID_11211)
hydrometrocolpos: BBS4, BMF, DACT1, EPHA1
  Hydrometrocolpos is an accumulation of uterine and vaginal secretions as well as menstrual blood in the uterus and vagina. (Human Phenotype Ontology, HP_0030010)
hemoglobinuria: CD59, HPX, MARK2, MYO1E
narcolepsy: EBF2, HCRT, HCRTR2
  A sleep disorder that involves an excessive urge to sleep at inappropriate times, such as while at work. (Human Disease Ontology, DOID_8986)
thick eyelids: SHARPIN
  increased width of the eyelid (Mammalian Phenotype Ontology, MP_0006162)
ectopic testis: FOXC1, RET, TGFB2
  one or both of the testes located outside the normal pathway of descent into the scrotum (Mammalian Phenotype Ontology, MP_0011410)
distended ileum: FERMT1, ID2, KIT, RET, TLX2, TP73
  an expansion in the volume of the portion of the small intestine that extends from the jejunum to the colon, as by stretching or distention (Mammalian Phenotype Ontology, MP_0009485)
pectus excavatum: CCN2, FGFRL1, RYR1, SOX5
  A defect of the chest wall characterized by a depression of the sternum, giving the chest (pectus) a caved-in (excavatum) appearance. (Human Phenotype Ontology, HP_0000767)
neurofibrillary tangles: ARCN1, HSPA4
  Pathological protein aggregates formed by hyperphosphorylation of a microtubule-associated protein known as tau, causing it to aggregate in an insoluble form. (Human Phenotype Ontology, HP_0002185)
head blaze: KIT, KITLG, SNAI2
  the appearance of a stripe of white fur on the head (Mammalian Phenotype Ontology, MP_0000370)
epidermal cyst: APC, HR, PLCD1, VDR, ZDHHC21
  a benign mass derived from the epidermis or the epithelium of a hair follicle, formed by enclosure of epithelium within the dermis and filled with keratin and lipid-rich inclusions (Mammalian Phenotype Ontology, MP_0003414)
liver abscess: ANK1, IFNGR1, NCF1, TRPM2
  The presence of an abscess of the liver. (Human Phenotype Ontology, HP_0100523)
vesicoureteral reflux: AGTR2, PAX2, UPK3A
  A ureteral disease characterized by backward flow of urine from the urinary bladder into the ureter. (Human Disease Ontology, DOID_9620)
neck telangiectases: ENG
  vascular lesion formed by dilation of a group of small blood vessels in the neck (Mammalian Phenotype Ontology, MP_0004178)
distended duodenum: CELSR3
  an expansion in the volume of the portion of the small intestine that extends from the pyloris to the junction with the jejunum, as by stretching or distention (Mammalian Phenotype Ontology, MP_0011881)
thin endoderm: GDF3, SLC31A1, SOX17
  reduced thickness of the innermost germ layer of the embryo (Mammalian Phenotype Ontology, MP_0001687)
enhanced fertility: RBM44
  increased ability to produce live offspring (Mammalian Phenotype Ontology, MP_0010143)
acidemia: EDN2, MMUT, RYR1, SLC26A7, SLC4A1, SLC4A4
  Abnormal acid accumulation or depletion of base. (Human Phenotype Ontology, HP_0001941)
spasticity: HSPD1, PMP22
  A motor disorder characterized by a velocity-dependent increase in tonic stretch reflexes with increased muscle tone, exaggerated (hyperexcitable) tendon reflexes. (Human Phenotype Ontology, HP_0001257)
adhesive atelectasis: ITGA8
  alveolar collapse in the presence of patent airways, especially when surfactant is inactivated or absent, and is seen in newborn respiratory distress syndrome, acute radiation pneumonitis, or viral pneumonia (Mammalian Phenotype Ontology, MP_0010818)
intracranial aneurysm: NPHP3
